Set: grip
Organism: Homo sapiens
Source: Harmonizome dataset GeneRIF Biological Term Annotations
Set type: biological term
Association: gene-biological term associations from literature-supported statements describing functions of genes
Measurement: association by literature curation

Genes (9):
- GOLGA4 (golgin A4)
- GOLGA1 (golgin A1)
- SOD1 (superoxide dismutase 1)
- ACTN3 (actinin alpha 3)
- ACE (angiotensin I converting enzyme)
- SAT1 (spermidine/spermine N1-acetyltransferase 1)
- GCC1 (GRIP and coiled-coil domain containing 1)
- PSEN1 (presenilin 1)
- GCC2 (GRIP and coiled-coil domain containing 2)
